deoxyadenosine kinase activity
Sus scrofa, Gene Ontology annotations

Catalysis of the reaction: 2'-deoxyadenosine + ATP = ADP + dAMP + 2 H+.

Identifier: GO:0004136
Parent terms: is a deoxynucleoside kinase activity
Aspect: molecular function
Evidence codes: IBA biological aspect of ancestor; IEA electronic annotation

Genes annotated directly (4):
- ADK (adenosine kinase): enables, IEA
- SLC4A4 (solute carrier family 4 member 4): enables, IEA
- TK2 (thymidine kinase 2): enables, IBA
- DGUOK (deoxyguanosine kinase): enables, IEA; IBA
